POU5F1-18692474-MESC-mouse (part 1 of 2)
Mus musculus (genes given as human orthologs), Harmonizome dataset ChEA Transcription Factor Binding Site Profiles

Study: PMID:18692474
Set type: transcription factor binding site profile
Association: gene-transcription factor binding site profile associations from low-throughput or high-throughput transcription factor functional studies
Measurement: association by data aggregation

Genes (3971):
A4GALT, AAAS, AANAT, AARD, AARS1, AARS2, AASDHPPT, ABCA6, ABCB4, ABCB8, ABCC1, ABCC12, ABCC4, ABCC5, ABCD4, ABCF1, ABCF2, ABCG1, ABCG2, ABHD11, ABHD8, ABI1, ABI3, ABL1, ABL2,
ACAD11, ACBD4, ACCS, ACCSL, ACD, ACKR3, ACKR4, ACLY, ACOT1, ACOT13, ACOT4, ACOT7, ACOT9, ACOX3, ACOXL, ACP2, ACP5, ACP6, ACP7, ACSBG2, ACSL3, ACSL6, ACSS1, ACTB, ACTC1,
ACTL6A, ACTN1, ACTN4, ACTR6, ACTRT2, ACTRT3, ACVR1B, ADAM19, ADAM23, ADAM5, ADAMTS6, ADAP1, ADAT2, ADCY1, ADCY3, ADD2, ADGRB2, ADGRD1, ADGRE5, ADGRL1, ADGRV1, ADIPOR2, ADK, ADNP, ADORA2B,
ADPRH, ADRB3, AEBP2, AGER, AGFG1, AGMAT, AGO1, AGO2, AGPAT2, AGPAT3, AGPAT4, AGRP, AGTRAP, AHCY, AHDC1, AHNAK, AIF1, AIRE, AJUBA, AK1, AK5, AKAP1, AKAP12, AKAP19, AKIRIN2,
AKR1C3, AKT1, AKT1S1, ALDH16A1, ALDH1A2, ALDH2, ALDH3A1, ALDH4A1, ALG13, ALG8, ALG9, ALKBH2, ALKBH7, ALOX15, ALPK3, ALPL, AMBRA1, AMFR, AMMECR1L, AMOTL2, AMT, ANGPT1, ANGPTL6, ANK1, ANK2,
ANK3, ANKLE2, ANKRD10, ANKRD13B, ANKRD24, ANKRD34A, ANKRD35, ANKRD44, ANKRD52, ANKRD6, ANLN, ANO4, ANO6, ANP32A, ANXA11, ANXA6, ANXA7, AOC2, AOC3, AP1G1, AP2A2, AP2M1, AP3B1, AP3B2, AP3M1,
AP3M2, AP3S2, APH1A, APLP1, APOA1, APOA2, APOBEC1, APOBEC2, APOC1, APOC2, APOC3, APOC4, APOE, APOF, APOM, APPBP2, APPL1, AQP3, AQP9, AQR, ARCN1, ARFGEF3, ARFIP1, ARHGAP1, ARHGAP11A,
ARHGAP17, ARHGAP18, ARHGAP21, ARHGAP22, ARHGAP23, ARHGAP24, ARHGAP28, ARHGAP32, ARHGAP45, ARHGEF1, ARHGEF10, ARHGEF10L, ARHGEF12, ARHGEF18, ARHGEF19, ARHGEF26, ARHGEF28, ARID1A, ARID2, ARID3A, ARID3B, ARID5B, ARIH2, ARK2N, ARL14EPL,
ARL15, ARL4C, ARL6, ARMC1, ARMC10, ARMC5, ARMC6, ARMCX1, ARMH1, ARMH3, ARNT, ARPC3, ARRB1, ARRDC2, ARRDC3, ARSA, ART1, ART5, ARVCF, ASAH2, ASAP3, ASB1, ASB4, ASB6, ASB9,
ASCC2, ASCL2, ASH2L, ASIC4, ASIC5, ASPA, ASPSCR1, ASS1, ASTN1, ASXL1, ASXL2, ATAD1, ATAD2, ATCAY, ATF6, ATF7IP, ATG101, ATG13, ATG14, ATG2A, ATG3, ATG9B, ATN1, ATOH1, ATOSB,
ATP10A, ATP10D, ATP11A, ATP1A1, ATP1A2, ATP1B2, ATP23, ATP2A3, ATP2B2, ATP4A, ATP5F1B, ATP5MC2, ATP5PD, ATP6V0A4, ATP6V0D1, ATP6V1F, ATP6V1G2, ATP6V1G3, ATP7A, ATP8B2, ATP9B, ATPAF2, ATRNL1, ATXN1, ATXN2,
ATXN7L1, ATXN7L3, AUP1, AURKB, AURKC, AVPI1, AWAT2, AZI2, B3GALNT2, B3GALT4, B3GNT1, B3GNT4, B3GNT7, B4GALNT3, B4GALNT4, B4GALT3, B4GALT5, B4GALT6, B4GALT7, BACE1, BACH1, BAG1, BAG6, BAHCC1, BAIAP2,
BAIAP2L1, BAIAP2L2, BANF1, BANF2, BANP, BARHL1, BAZ1B, BAZ2A, BBS2, BCAR1, BCAR3, BCAT1, BCAT2, BCL11A, BCL11B, BCL2, BCL2A1, BCL2L11, BCL2L12, BCL2L14, BCL3, BCL6B, BCL7B, BCOR, BCS1L,
BDNF, BECN1, BFAR, BHLHA15, BHLHE23, BHLHE40, BIRC2, BIRC6, BLCAP, BMAL1, BMERB1, BMF, BMI1, BMPR1A, BMS1, BNIP2, BORA, BORCS6, BPHL, BPTF, BRCA1, BRD2, BRD4, BRINP2, BRME1,
BRWD1, BSCL2, BST1, BST2, BTBD9, BTF3L4, BTN2A2, BTRC, BUB1, BUD13, C10orf88, C11orf52, C11orf91, C12orf57, C15orf62, C16orf46, C16orf78, C17orf67, C17orf75, C19orf44, C19orf47, C1orf159, C1orf50, C1orf54, C1QL4,
C1QTNF9, C20orf96, C21orf91, C22orf15, C2CD2L, C2CD3, C2CD5, C3orf38, C3orf62, C3orf70, C6orf47, C8orf58, C9orf152, C9orf50, C9orf72, CA12, CA13, CA3, CA5A, CABLES2, CACHD1, CACNA1C, CACNA2D1, CACNB3, CACNB4,
CACNG2, CACYBP, CADM3, CALB2, CALCA, CALCOCO2, CALD1, CALM1, CALN1, CALR, CALR3, CALY, CAMK1D, CAMK1G, CAMK2B, CAMK2D, CAMK2N1, CAMKK2, CAMKMT, CAMKV, CAMSAP3, CAMTA2, CANX, CAPN1, CAPN15,
CAPN5, CAPNS1, CAPRIN1, CAPZB, CARD10, CARD11, CARD19, CARD9, CARHSP1, CASKIN2, CASP2, CASP3, CASP9, CASQ2, CAST, CASZ1, CBARP, CBL, CBR1, CBR3, CBR4, CBX1, CBX7, CBX8, CBY1,
CC2D1A, CCAR1, CCDC117, CCDC12, CCDC124, CCDC126, CCDC127, CCDC134, CCDC14, CCDC158, CCDC160, CCDC171, CCDC174, CCDC187, CCDC28B, CCDC33, CCDC47, CCDC57, CCDC63, CCDC77, CCDC83, CCDC85B, CCHCR1, CCKAR, CCL25,
CCN1, CCN2, CCN3, CCN4, CCNC, CCND1, CCND3, CCNE2, CCNY, CCNYL1, CCP110, CCR6, CCR7, CD109, CD14, CD160, CD2, CD200R1, CD22, CD24, CD274, CD2AP, CD2BP2, CD300LD, CD300LG,
CD38, CD47, CD6, CD68, CD9, CDA, CDC14B, CDC16, CDC25A, CDC42EP3, CDC42SE1, CDC42SE2, CDCA2, CDCA4, CDCA5, CDCA7, CDH1, CDH10, CDH13, CDH3, CDH5, CDH6, CDIPT, CDK1, CDK12,
CDK14, CDK17, CDK19, CDK20, CDK2AP1, CDK3, CDK5R2, CDK5RAP1, CDK7, CDKL3, CDKL4, CDKN1A, CDS1, CDSN, CDT1, CDX1, CDX2, CDX4, CDYL, CEACAM1, CEACAM16, CEBPD, CEMIP2, CENATAC, CENPA,
CENPM, CENPT, CENPU, CEP112, CEP170B, CEP57, CEP68, CEP78, CEP95, CEPT1, CERKL, CFAP100, CFAP20, CFAP206, CFAP210, CFAP263, CFAP298, CFAP300, CFAP68, CFAP69, CFAP95, CFB, CFC1, CFH, CFL1,
CFLAR, CFP, CGA, CGNL1, CHAC1, CHCHD10, CHCHD2, CHCHD4, CHD2, CHD4, CHD5, CHD7, CHD9, CHEK1, CHFR, CHI3L1, CHMP1B, CHMP2A, CHMP5, CHN1, CHORDC1, CHPF, CHRM4, CHRNA1, CHRNA4,
CHRNA5, CHRNB3, CHST8, CIC, CIDEA, CIDEC, CIMAP1A, CIPC, CIRBP, CISD1, CIT, CITED2, CKB, CKMT2, CKS1B, CKS2, CLASP1, CLCC1, CLCN3, CLCN6, CLDN12, CLDN19, CLDN2, CLDN3, CLDN4,
CLDN5, CLEC12A, CLEC2D, CLEC4M, CLIC1, CLIP3, CLP1, CLPP, CLPSL2, CLTC, CLUH, CLXN, CLYBL, CMAS, CMBL, CMKLR2, CMTR1, CNEP1R1, CNGA3, CNGA4, CNN3, CNNM3, CNOT10, CNOT11, CNOT12,
CNOT3, CNOT9, CNP, CNPY1, CNPY4, CNR2, CNST, CNTD1, CNTFR, CNTNAP2, COA4, COBL, COG1, COG2, COG3, COIL, COL25A1, COL9A2, COLGALT1, COMMD3, COMMD4, COMMD5, COMMD7, COMMD8, COPS5,
COPS7B, COPZ2, COQ10A, COQ2, COQ5, CORO6, COX10, COX18, COX20, COX5A, COX5B, COX6C, COX7A1, COX7A2, COX7A2L, COX8BP, COXFA4L2, COXFA4L3, CPED1, CPLX1, CPSF4L, CPT1A, CPZ, CREB3, CREBL2,
CRELD1, CRIPTO, CRISP1, CRLS1, CRMP1, CROCC, CROT, CRP, CRTAC1, CRTC2, CRY2, CRYAB, CRYBA2, CRYGC, CRYGD, CRYZL1, CSDE1, CSE1L, CSN3, CSNK1E, CSNK1G2, CSNK2A1, CSPP1, CSRNP1, CSRNP3,
CSRP1, CST3, CSTF3, CTBP2, CTC1, CTDSP1, CTDSP2, CTH, CTNNA3, CTNNB1, CTSA, CTSF, CTSS, CTSW, CUL2, CUL4A, CWC27, CWF19L2, CXCL14, CXXC4, CXXC5, CYB561A3, CYB5R1, CYBC1, CYP11A1,
CYP26B1, CYP27A1, CYP4F3, CYRIA, CYSLTR1, DAB1, DAB2IP, DACH1, DACT2, DALRD3, DAP3, DAPP1, DAZAP2, DBF4, DCDC2, DCLRE1C, DCP1A, DCTN1, DCTN2, DCTN6, DCTPP1, DCUN1D1, DCUN1D2, DCUN1D3, DCUN1D5,
DDAH1, DDAH2, DDB1, DDC, DDIT3, DDIT4, DDOST, DDX17, DDX18, DDX19B, DDX23, DDX28, DDX39B, DDX42, DDX46, DDX5, DDX52, DEDD2, DEF6, DEFB1, DENND1A, DENND2B, DENND2C, DEPDC7, DET1,
DFFA, DFFB, DGCR2, DGKA, DGKB, DGKE, DGKG, DGKH, DGKQ, DGKZ, DHRS13, DHRS4, DHRS7B, DHX32, DHX33, DHX35, DHX37, DHX38, DHX8, DHX9, DIAPH1, DIDO1, DIP2B, DIS3L, DIXDC1,
DKC1, DKK1, DKKL1, DLC1, DLG1, DLGAP3, DLGAP4, DLGAP5, DLL1, DLL3, DLL4, DLST, DLX1, DLX5, DLX6, DMAC2L, DMC1, DMKN, DMTN, DMXL1, DNAAF3, DNAH14, DNAI1, DNAI4, DNAI7,
DNAJB12, DNAJB5, DNAJB6, DNAJC11, DNAJC16, DNAJC22, DNAJC6, DNAJC7, DNASE2, DND1, DNLZ, DNMT3A, DNMT3B, DNMT3L, DNTTIP2, DOCK5, DOCK6, DOK2, DOP1B, DPAGT1, DPEP3, DPF3, DPH1, DPP4, DPPA2,
DPPA3, DPPA4, DPPA5, DPY19L4, DPY30, DPYS, DQX1, DRAM1, DRAM2, DRC8, DRG1, DRG2, DSCAM, DSE, DST, DSTN, DSTYK, DTL, DTNA, DTNB, DTWD2, DTX1, DTX3L, DUOX1, DUOX2,
DUOXA1, DUOXA2, DUS1L, DUS2, DUSP1, DUSP10, DUSP12, DUSP13B, DUSP5, DUSP6, DYDC2, DYNC1H1, DYNC1I2, DYNC1LI1, DYNC2H1, DYNC2I2, DYNLT4, DYRK3, DYSF, E2F4, EAF1, EBF1, EBF2, EBF3, EBF4,
EBI3, EBNA1BP2, ECD, ECHDC1, ECI1, ECT2, EDN2, EED, EEF1A1, EEF1B2, EEF2, EEF2K, EEF2KMT, EEFSEC, EEIG1, EFHB, EFHD1, EFNA2, EFNA4, EFNB2, EGLN3, EGR2, EGR3, EHD1, EHF,
EHMT1, EI24, EIF1AD, EIF2B4, EIF2B5, EIF2S2, EIF4A1, EIF4A2, EIF4E1B, EIF4G3, ELAVL2, ELAVL3, ELAVL4, ELF3, ELL, ELL2, ELMO1, ELMOD3, ELOVL6, ELOVL7, EMB, EMC10, EMC7, EMG1, EML1,
EML6, ENAH, ENC1, ENDOV, ENGASE, ENKD1, ENO1, ENO4, ENOPH1, ENOX1, ENPP3, ENPP6, ENTPD1, ENTPD6, ENTREP3, ENY2, EPAS1, EPB41, EPB41L1, EPB41L3, EPB41L4A, EPC1, EPC2, EPCAM, EPHA1,
EPHB1, EPHB2, EPHB4, EPHX1, EPHX2, EPN2, EPOP, EPPK1, EPRS1, ERAS, ERC1, ERCC2, ERH, ERLIN1, ERMP1, ERP44, ESPN, ESRP1, ESRP2, ETAA1, ETFRF1, ETNK2, ETV1, ETV2, ETV4,
ETV5, EVC, EVC2, EVX1, EXOC3L1, EXOSC2, EXOSC4, EXOSC6, EXT1, EXTL1, EXTL2, EYA1, EYA3, EZH1, EZH2, F11R, F13B, FA2H, FAAH, FABP1, FABP3, FAH, FAM110B, FAM114A1, FAM131A,
FAM13C, FAM149B1, FAM162A, FAM168A, FAM174C, FAM185A, FAM216A, FAM219A, FAM219B, FAM229A, FAM234A, FAM3C, FAM53B, FAM76B, FAM91A1, FARSB, FASN, FAU, FBF1, FBLIM1, FBP1, FBXL13, FBXL14, FBXL15, FBXL18,
FBXL19, FBXL22, FBXL3, FBXL5, FBXL6, FBXO15, FBXO2, FBXO22, FBXO27, FBXO32, FBXO40, FBXO46, FBXO5, FBXW10, FBXW11, FCHSD2, FDFT1, FDX2, FDXACB1, FEM1B, FER, FEV, FGD1, FGD4, FGD5,
FGF17, FGF19, FGF4, FGF5, FGFBP1, FGFR1, FGFR2, FGFR4, FGL2, FGR, FHIP1B, FHIP2A, FHIT, FHOD3, FIBP, FIG4, FIMP1, FIRRM, FITM2, FKBP4, FKBP7, FLACC1, FLCN, FLNB, FLOT1,
FLOT2, FLRT3, FLT3LG, FLVCR1, FLYWCH2, FMC1, FMNL3, FMR1, FN1, FNBP1, FNBP1L, FNBP4, FNDC1, FNDC10, FNDC11, FNDC3B, FNDC4, FNDC8, FOLR2, FOS, FOXA1, FOXA2, FOXB1, FOXD1, FOXD2,
FOXD4, FOXH1, FOXJ2, FOXO3, FOXP1, FOXR2, FOXRED2, FPGS, FPR2, FRAT1, FRAT2, FREM2, FRMD4B, FRMD5, FRMD6, FRRS1, FRS2, FRS3, FRYL, FSCN1, FSD2, FSTL5, FTL, FUBP3, FUNDC1,
FUT9, FUZ, FYRD1, FYTTD1, FZD10, FZD3, FZD5, FZD7, FZD8, G0S2, G2E3, G6PC2, GABARAP, GABARAPL2, GABPB2, GABRG1, GABRP, GAD1, GAD2, GADD45A, GADD45G, GAL3ST3, GAL3ST4, GALK2, GALM,
GALNT16, GALR2, GALR3, GANAB, GAPDH, GAS1, GAS7, GATAD2A, GBA1, GBA2, GBF1, GBP1, GBP5, GBX2, GCHFR, GCK, GCKR, GCLC, GCM1, GCNT2, GDF3, GDF5, GDI2, GEMIN4, GEMIN6,
GEMIN7, GET1, GET4, GFER, GFM2, GFOD1, GGA2, GGN, GGT6, GHRH, GID4, GID8, GIMAP4, GINS4, GIP, GIPC1, GIPC2, GIT1, GJA1, GJB3, GJB4, GJB5, GJC1, GK5, GLI2,
GLIS2, GLRA2, GLRX2, GLS, GLS2, GLT1D1, GLUD1, GMNC, GMNN, GMPPA, GMPR2, GNA13, GNAI2, GNAS, GNAT1, GNB1L, GNB3, GNB4, GNG13, GNG3, GNG4, GNG7, GNGT2, GNPNAT1, GNRHR,
GOLGA4, GOLGA7, GOLGA7B, GOLM1, GOLPH3, GORASP2, GOSR1, GOT2, GPA33, GPAA1, GPATCH1, GPBP1L1, GPC2, GPC4, GPC6, GPD2, GPN1, GPN3, GPR108, GPR141, GPR155, GPR179, GPR19, GPR21, GPR37L1,
GPR4, GPR50, GPR75, GPRC5B, GPRIN1, GPS1, GPT, GPT2, GPX1, GPX4, GRAMD1A, GRAMD2B, GRAP2, GRHL2, GRHL3, GRIA3, GRIK3, GRIK4, GRK4, GRM4, GRM6, GRM8, GRN, GRSF1, GRTP1,
GSAP, GSC, GSE1, GSK3A, GSN, GSPT1, GSTA3, GSTA4, GSTCD, GSTM2, GSTM3, GSTT2, GSX1, GSX2, GTF2A1, GTF2B, GTF2F2, GTF2H2, GTF2IRD2, GTF3A, GTF3C3, GTF3C5, GTF3C6, GTPBP3, GTPBP6,
GUCD1, GZF1, H1-2, H1-3, H1-5, H2AC11, H2AC14, H2AC15, H2AC20, H2AC21, H2AC4, H2AC7, H2AJ, H2AX, H2AZ1, H2BC14, H2BC15, H2BC17, H2BC21, H2BC3, H2BC6, H2BC7, H2BC9, H2BP2, H3-3B,
H3C11, H3C2, H3C3, H3C4, H3C6, H3C8, H4C11, H4C12, H4C14, H4C16, H4C4, H4C6, H4C8, HACL2, HADH, HAL, HARBI1, HAS3, HASPIN, HAT1, HAUS6, HBEGF, HBP1, HCK, HCN4,
HCRT, HDAC1, HDAC2, HDAC7, HDAC9, HDHD3, HDIP1, HEATR1, HEBP2, HECTD3, HEG1, HELB, HELLS, HELQ, HERC4, HES1, HES2, HES3, HES6, HESX1, HEXA, HEXB, HEXIM1, HEXIM2, HHAT,
HHIP, HIF1AN, HIGD2A, HILPDA, HINFP, HINT1, HINT3, HIPK1, HIRA, HIRIP3, HIVEP1, HIVEP2, HIVEP3, HK2, HK3, HLA-DRA, HLTF, HM13, HMBOX1, HMCES, HMGB2, HMGB3, HMGCL, HMGCR, HMGN5,
HMGXB3, HMGXB4, HNF4G, HNRNPC, HNRNPDL, HNRNPR, HNRNPU, HOATZ, HOMER1, HOOK2, HOPX, HORMAD2, HOXA1, HOXB1, HOXB13, HOXB2, HOXB3, HOXB4, HOXB6, HOXB7, HOXC12, HOXC13, HOXC5, HOXC6, HOXD11,
HOXD12, HOXD13, HOXD3, HPCA, HPS3, HRC, HS3ST3B1, HS6ST1, HS6ST2, HSD11B1, HSD11B2, HSD17B11, HSD17B14, HSD17B3, HSF2, HSP90AA1, HSPA1A, HSPA1B, HSPA1L, HSPA2, HSPA5, HSPA8, HSPB1, HSPB2, HTR3B,
HTRA2, HVCN1, HYAL1, HYAL2, HYAL3, ICE2, ICMT, ID1, ID2, ID3, IDH1, IDH3A, IDO2, IDUA, IER2, IER3, IER5L, IFFO2, IFI30, IFI35, IFIT1, IFITM1, IFITM2, IFITM3, IFITM5,
IFNAR1, IFNGR2, IFRD2, IFT172, IFT46, IGDCC4, IGF2BP1, IGF2BP3, IGFALS, IGFBP2, IGFBPL1, IGHMBP2, IGSF21, IGSF8, IL10, IL12B, IL12RB1, IL17D, IL17RC, IL17RD, IL17RE, IL18BP, IL2, IL20RA, IL6ST,
ILF3, ILRUN, IMPA2, IMPDH2, INA, INAVA, ING4, INHA, INHBC, INMT, INO80, INO80B, INO80C, INO80E, INPP5D, INPPL1, INSL3, INSM1, INTS1, INTS10, INTS12, INTS5, INTS6, INTS7, INTS9,
INTU, INVS, IP6K1, IPMK, IPO5, IQCC, IQCK, IQGAP1, IQGAP3, IQSEC3, IRAK1BP1, IREB2, IRF1, IRF2BP1, IRF2BPL, IRF3, IRF6, IRF9, IRGM, IRGQ, IRX2, ISCU, ISG15, ISG20L2, ISLR2,
ISY1, ITGA1, ITGA5, ITGA9, ITGAV, ITGB3, ITGB3BP, ITGB8, ITPK1, ITPR1, ITPRIPL2, ITSN1, JADE1, JAG1, JAG2, JAGN1, JAK3, JAKMIP1, JAM2, JAM3, JARID2, JKAMP, JPH2, JTB, JUNB,
JUND, JUP, KANK4, KANSL3, KAT2B, KAT5, KAT7, KATNAL2, KAZN, KBTBD3, KBTBD4, KBTBD8, KCMF1, KCNA7, KCNC3, KCND3, KCNG4, KCNH5, KCNIP2, KCNIP3, KCNJ16, KCNJ6, KCNJ9, KCNK1, KCNMB2,
KCNN1, KCNN3, KCNQ2, KCNRG, KCNT2, KCNU1, KCTD11, KCTD18, KCTD2, KCTD3, KCTD4, KCTD5, KCTD6, KCTD9, KDM1A, KDM2B, KDM3A, KDM3B, KDM4C, KDM5B, KDM6B, KEAP1, KHSRP, KIAA0319, KIAA1143,
KIAA2013, KICS2, KIF11, KIF13A, KIF13B, KIF14, KIF15, KIF18A, KIF21A, KIF21B, KIF24, KIF2C, KIF3A, KIF5A, KIFC1, KIFC3, KIRREL2, KISS1R, KIT, KITLG, KLF12, KLF2, KLF3, KLF5, KLF6,
KLF8, KLF9, KLHDC2, KLHDC3, KLHDC4, KLHDC7A, KLHL13, KLHL20, KLHL21, KLHL24, KLHL25, KLHL26, KLHL28, KLHL34, KLHL42, KLHL5, KLHL7, KLK15, KMT2A, KMT5C, KNCN, KNG1, KNOP1, KPNA2, KPNA3,
KPNB1, KRT12, KRT13, KRT222, KRTAP5-5, KRTCAP2, KRTDAP, L1TD1, L2HGDH, L3HYPDH, LACTB2, LAG3, LAMA5, LAMC3, LAP3, LAPTM4B, LARP7, LARS2, LASP1, LATS2, LCMT1, LCN2, LCOR, LCORL, LDB1,
LDHAL6B, LDHB, LDHD, LDLR, LDLRAD4, LDOC1, LEF1, LEFTY1, LEFTY2, LEKR1, LEMD1, LENEP, LENG9, LEO1, LETMD1, LFNG, LGALS9, LGI2, LGMN, LGR4, LGTN, LHFPL5, LHPP, LHX5, LIAS,
LIF, LIM2, LIMA1, LIMK1, LIMS1, LIN28A, LINS1, LIPG, LIPH, LIX1, LLGL2, LMBR1, LMBRD1, LMBRD2, LMNB1, LMTK2, LMX1B, LNPEP, LNX1, LOC101928761, LOC101929327, LOC102288414, LOC102723903, LOC646862, LONP1,
LONRF1, LONRF2, LOXL4, LPAR4, LPAR6, LPP, LRCH3, LRCH4, LRP2, LRPAP1, LRRC15, LRRC2, LRRC25, LRRC28, LRRC34, LRRC36, LRRC40, LRRC46, LRRC61, LRRC7, LRRIQ4, LRRN2, LRRTM3, LRTM2, LSG1,
LSM10, LSM14B, LSM4, LTBR, LURAP1L, LUZP1, LY6E, LY6G6C, LY6G6D, LY6G6E, LY75, LY86, LYN, LYPD3, LYPLA1, LYPLAL1, LYRM1, LYRM7, LYSMD3, LZIC, LZTS2, M1AP, M6PR, MACO1, MACROH2A1,
MACROH2A2, MAD1L1, MADD, MAF, MAFA, MAFB, MAGI1, MAK16, MAML1, MAN1A1, MAN1B1, MAN2C1, MANEA, MANEAL, MANSC4, MAP10, MAP1LC3B, MAP2K1, MAP2K3, MAP2K4, MAP2K7, MAP3K12, MAP3K7, MAP4, MAP4K4,
MAP6, MAP7, MAP7D1, MAP7D3, MAPK15, MAPK4, MAPK8IP2, MAPK8IP3, MAPKAP1, MARF1, MARVELD3, MAS1, MAT2A, MAT2B, MATCAP1, MATN3, MAU2, MAVS, MAX, MAZ, MB, MB21D2, MBD3, MBD6, MBNL2,
MBP, MBTD1, MBTPS2, MC1R, MC3R, MCAM, MCEE, MCEMP1, MCF2, MCF2L, MCIDAS, MCL1, MCM10, MCM3AP, MCM4, MCM5, MCRS1, MCTP2, MDC1, MDM4, MEA1, MEAF6, MED1, MED14, MED17,
MED18, MED21, MED22, MED23, MED25, MED26, MED6, MEF2B, MEF2D, MEI4, MEIG1, MEIS1, MEPCE, MESD, MESP1, MESP2, METAP1D, METTL15, METTL17, METTL18, METTL26, METTL5, METTL6, MEX3A, MFAP1,
MFNG, MFSD1, MFSD6, MGAT4C, MGAT5B, MIB2, MICU1, MID1, MIER3, MIF, MIGA1, MIGA2, MINDY1, MITD1, MIX23, MKKS, MKNK1, MKRN1, MKRN3, MLF2, MLH3, MLKL, MLLT10, MLLT11, MLLT6,
MLXIPL, MME, MMEL1, MMP1, MMP11, MMP20, MMP25, MN1, MNAT1, MNT, MOAP1, MOB3C, MOB4, MOBP, MOCOS, MOG, MOGAT1, MON2, MORC1, MORC3, MOV10, MPDU1, MPHOSPH10, MPHOSPH6, MPIG6B,
MPLKIP, MPND, MPST, MPZL1, MPZL3, MREG, MRFAP1, MRGBP, MRGPRE, MRM1, MRM2, MRPL10, MRPL12, MRPL21, MRPL24, MRPL28, MRPL30, MRPL34, MRPL36, MRPL38, MRPL39, MRPL4, MRPL40, MRPL44, MRPL45
